endocardial cell differentiation
Canis lupus familiaris, Gene Ontology annotations

The process in which a relatively unspecialized cell acquires the specialized structural and/or functional features of an endocardial cell. An endocardial cell is a specialized endothelial cell that makes up the endocardium portion of the heart. The endocardium is the innermost layer of tissue of the heart, and lines the heart chambers.

Identifier: GO:0060956
Parent terms: is a cardiac endothelial cell differentiation; part of endocardium development
Child terms with annotated genes: endocardial cell fate commitment (1)
Aspect: biological process
Evidence codes: IEA electronic annotation

Genes annotated directly (2):
- NOTCH1 (notch receptor 1): involved in, IEA
- SMAD4 (SMAD family member 4): involved in, IEA

Further genes annotated to more specific terms (1):
- ACVR1 (activin A receptor type 1)
